microRNA set: histone H4R3 methyltransferase activity (GO:0044020)
Species: Homo sapiens
Database: miEAA, GO Annotations indirect mature

microRNAs (42):
hsa-miR-10b-5p hsa-miR-19a-3p hsa-miR-24-1-5p hsa-miR-24-2-5p hsa-miR-25-3p hsa-miR-30a-5p hsa-miR-30b-5p hsa-miR-3127-3p hsa-miR-3135a hsa-miR-32-5p hsa-miR-320a-3p hsa-miR-346 hsa-miR-361-3p hsa-miR-378a-5p hsa-miR-3914 hsa-miR-3919 hsa-miR-3943 hsa-miR-4323 hsa-miR-4330 hsa-miR-4756-3p hsa-miR-484 hsa-miR-5001-3p hsa-miR-5699-5p hsa-miR-574-3p hsa-miR-617
hsa-miR-6505-3p hsa-miR-6512-3p hsa-miR-656-3p hsa-miR-6720-5p hsa-miR-6756-3p hsa-miR-6778-3p hsa-miR-6791-3p hsa-miR-6829-3p hsa-miR-6836-3p hsa-miR-6849-3p hsa-miR-6856-3p hsa-miR-6895-5p hsa-miR-766-3p hsa-miR-7856-5p hsa-miR-877-3p hsa-miR-92b-3p hsa-miR-96-5p
